Organism: Bos taurus
Source: Gene Ontology annotations
Aspect: biological process
Evidence codes: IEA electronic annotation

Genes annotated directly (1):
- DUOX1 (dual oxidase 1): involved in, IEA

GO term: cuticle development
The chemical reactions and pathways resulting in the formation of a cuticle, the outer layer of some animals and plants, which acts to prevent water loss.
Identifier: GO:0042335
Synonyms: cuticle anabolism; cuticle biosynthesis; cuticle biosynthetic process; cuticle formation; cuticle synthesis
Parent terms: is a anatomical structure development; part of multicellular organism development
